# Genital Neoplasms, Female

Organism: Homo sapiens
Source: Harmonizome dataset HuGE Navigator Gene-Phenotype Associations
Set type: phenotype
Association: gene-phenotype associations by automated GWAS curation
Measurement: genetic association by text-mining

Genes (37):
GNAQ, MSH2, CCNE1, KRAS, CCND1, RAF1, MCL1, FAS, KIT, F2, CYP39A1, TP53, XRCC1, ABCB1, MYC, NRAS, CDKN2A, XRCC3, FGFR1, MDM2, STK11, MBL2, AKT1, GNA11, ESR1,
XRCC5, PTEN, UGT1A1, BRCA2, F5, BRAF, MLH1, MSH6, PIK3CA, IRS2, NBN, BRCA1
